Organism: Homo sapiens
Source: Harmonizome dataset GO Biological Process Annotations
Set type: biological process
Association: gene-biological process associations from curated gene annotations
Measurement: association by literature curation

Genes (24):
ELOVL1, FASN, ELOVL3, ACACB, ACSL5, ELOVL7, ACSL6, ACSS1, ELOVL6, TECR, PDHA1, ACLY, MLYCD, ACSS2, SLC25A1, HSD17B12, ACSL4, PDHB, ELOVL2, ACSL1, GCDH, ELOVL5, ACACA, ELOVL4

Gene set: acyl-coa biosynthetic process
The chemical reactions and pathways resulting in the formation of acyl-CoA, any derivative of coenzyme A in which the sulfhydryl group is in thiolester linkage with an acyl group. (Gene Ontology, GO_0071616)
Link: http://amigo.geneontology.org/amigo/term/GO:0071616
